Organism: Sus scrofa
Source: Gene Ontology annotations
Aspect: molecular function
Evidence codes: IBA biological aspect of ancestor; IEA electronic annotation; ISS sequence or structural similarity

Genes annotated directly (4):
- SLC22A6 (solute carrier family 22 member 6): enables, IEA; ISS
- SLC22A8 (solute carrier family 22 member 8): enables, ISS
- SLC35D1 (solute carrier family 35 member D1): enables, IBA; IEA
- UCP2 (uncoupling protein 2): enables, IEA; ISS

Genes annotated directly: enables, IBA (8):
- SLC35E2 (solute carrier family 35 member E2)
- SLC35E3 (solute carrier family 35 member E3)
- SLC35D2 (solute carrier family 35 member D2)
- Q15B89
- SLC35E4 (solute carrier family 35 member E4)
- SLC25A42 (solute carrier family 25 member 42)
- SLC35D3 (solute carrier family 35 member D3)
- SLC35E1 (solute carrier family 35 member E1)

Genes annotated directly: enables, IEA (20):
SLC9C1, SLC9A4, SLC9A1, SLC7A8, SLC9B1, SLC9A3, LOC102157639, SLC9D1, SLC9A7, SLC35A1, SLC47A2, SLC9A2, SLC47A1, SLC1A5, SLC9A6, SLC9A5, SLC9A8, SLC9B2, SLC9A9, SLC25A15

Further genes annotated to more specific terms (59):
- CLCN3 (chloride voltage-gated channel 3)
- CLCN7 (chloride voltage-gated channel 7)
- GHITM (growth hormone inducible transmembrane protein)
- LETM1 (leucine zipper and EF-hand containing transmembrane protein 1)
- SLC11A1 (solute carrier family 11 member 1)
- SLC18A1 (solute carrier family 18 member A1)
- SLC18A2 (solute carrier family 18 member A2)
- SLC18A3 (solute carrier family 18 member A3)
- SLC18B1 (solute carrier family 18 member B1)
- SLC22A11 (solute carrier family 22 member 11)
- SLC24A1 (solute carrier family 24 member 1)
- SLC24A2 (solute carrier family 24 member 2)
- SLC24A3 (solute carrier family 24 member 3)
- SLC24A4 (solute carrier family 24 member 4)
- SLC24A5 (solute carrier family 24 member 5)
- SLC25A13 (solute carrier family 25 member 13)
- SLC25A23 (solute carrier family 25 member 23)
- SLC25A24 (solute carrier family 25 member 24)
- SLC25A26 (solute carrier family 25 member 26)
- SLC25A30 (solute carrier family 25 member 30)
- SLC25A31 (solute carrier family 25 member 31)
- SLC25A4 (solute carrier family 25 member 4)
- SLC25A41 (solute carrier family 25 member 41)
- SLC25A5 (solute carrier family 25 member 5)
- SLC25A6 (solute carrier family 25 member 6)
- SLC26A1 (solute carrier family 26 member 1)
- SLC26A11 (solute carrier family 26 member 11)
- SLC26A2 (solute carrier family 26 member 2)
- SLC26A3 (solute carrier family 26 member 3)
- SLC26A4 (solute carrier family 26 member 4)
- SLC26A5 (solute carrier family 26 member 5)
- SLC26A6 (solute carrier family 26 member 6)
- SLC26A7 (solute carrier family 26 member 7)
- SLC26A8 (solute carrier family 26 member 8)
- SLC26A9 (solute carrier family 26 member 9)
- SLC30A2 (solute carrier family 30 member 2)
- SLC30A8 (solute carrier family 30 member 8)
- SLC32A1 (solute carrier family 32 member 1)
- SLC35B1 (solute carrier family 35 member B1)
- SLC37A1 (solute carrier family 37 member 1)
- SLC37A2 (solute carrier family 37 member 2)
- SLC37A4 (solute carrier family 37 member 4)
- SLC38A5 (solute carrier family 38 member 5)
- SLC41A1 (solute carrier family 41 member 1)
- SLC41A3 (solute carrier family 41 member 3)
- SLC4A1 (solute carrier family 4 member 1)
- SLC4A10 (solute carrier family 4 member 10)
- SLC4A11 (solute carrier family 4 member 11)
- SLC4A2 (solute carrier family 4 member 2)
- SLC4A3 (solute carrier family 4 member 3)
- SLC4A4 (solute carrier family 4 member 4)
- SLC4A5 (solute carrier family 4 member 5)
- SLC4A7 (solute carrier family 4 member 7)
- SLC4A8 (solute carrier family 4 member 8)
- SLC4A9 (solute carrier family 4 member 9)
- SLC8A1 (solute carrier family 8 member A1)
- SLC8A2 (solute carrier family 8 member A2)
- SLC8A3 (solute carrier family 8 member A3)
- SLC8B1 (solute carrier family 8 member B1)

GO term: antiporter activity
Enables the active transport of a solute across a membrane by a mechanism whereby two or more species are transported in opposite directions in a tightly coupled process not directly linked to a form of energy other than chemiosmotic energy. The reaction is: solute A(out) + solute B(in) = solute A(in) + solute B(out).
Identifier: GO:0015297
Synonyms: countertransporter activity; exchange transporter activity; solute:solute antiporter activity
Parent terms: is a secondary active transmembrane transporter activity
Child terms with annotated genes: acetylcholine:proton antiporter activity (1); solute:inorganic anion antiporter activity (31); ATP:ADP antiporter activity (5); monoamine:proton antiporter activity (4); polyamine:proton antiporter activity (1); metal cation:monoatomic cation antiporter activity (32); bicarbonate:monoatomic anion antiporter activity (16); amino acid:monoatomic cation antiporter activity (2); polyspecific organic cation:proton antiporter activity (1); S-adenosyl-L-methionine:S-adenosyl-L-homocysteine antiporter activity (1)
